# CASZ1 (castor zinc finger 1)

Organism: Homo sapiens
Source: ChEA3 tissue library, liver
Content: genes co-expressed with the factor in samples of this tissue

Co-expressed genes (300):
TRPS1, PRR36, ELAPOR1, GRAMD4P8, ITIH6, PROB1, CTD-2046J7.1, TBC1D9, LLNLR-304A6.2, CELSR1, IRX5, RP11-497H16.5, TNRC18P1, KB-1562D12.2, RP11-124L9.2, PRLR, INPP5J, SYCP2, ESR1, GATA3, PRR12, LMX1B, SPDEF, ARHGAP32, ERBB4,
CELSR2, HNRNPA1P14, SIPA1L3, CFAP54, TMEM212, GNRHR2, HCAR1, PGR, HERC2P8, HERC2P5, THSD4, PATJ, RP11-124L9.1, FAM222B, AC012513.4, C4orf36, FTO, PBX1, BCL2, ZNF552, ORC4, CLSTN2, KMT2D, CAPN13, NEDD4,
TFAP2A, ARFGEF3, MLPH, ARHGAP35, ASB3, ARID1A, MARK2, SPC25, MRTFB, HIVEP3, TTC6, ZNF107, GSG1, RP11-557C9.1, EVL, XKR9, POTEI, NKAIN1, RP11-88E18.1, ZNF587, ANKMY1, RASEF, SRCAP, BLTP2, TP53I11,
SRGAP1, ACBD7, PIK3R3, HID1, CYSLTR1, TBC1D8B, MYO6, MUC1, RP11-153M7.3, CBFA2T2, CTD-2008P7.6, WASF5P, CST9, MAPT, ZNF814, GPR139, ODF2L, AFF3, RAD17P1, CYP4Z2P, PARP15, NUFIP2, PXDNL, RP11-575N15.1, KRTAP4-16,
RP11-1023L17.2, ST6GALNAC2, BRIX1P1, ARHGEF34P, ARHGEF38, RP5-996D20.3, BICDL2, RP11-216M21.1, SUPT6H, NBPF6, MTCL2, SDK2, CNNM4, MYO5C, VWA2, OPHN1, ZNF609, PHF21B, TESMIN, TEAD2, NCOA6, KLHL33, LA16C-431H6.6, BCAS1, NBPF4,
WDPCP, BPTF, ASTN2, HOXB13, NHSL3, SHROOM3, LONRF2, RP11-16O13.1, ARSG, WNK4, SYNE2, ZNF142, GRIN1, PHF12, CRACR2A, RGS22, SRARP, ARHGAP8, RP11-311D14.1, FAM27E2, C3orf52, MTND5P19, MTND5P18, ZNF91, RP11-346M5.1,
DISP3, PROSER3, PDZD2, MTND2P31, ABCC11, DACH1, C6orf132, MTND5P24, RP11-98J23.1, COL28A1, FAM241A, NBEAL2, TLE3, HMGN1P36, PKNOX2, ZNF610, MIPOL1, POLR2J3, TRAF4, SPEN, BAZ2A, ZNF808, SLC25A39P1, RP13-213K19.1, ZNF138,
FSIP2, TMEM63C, IQANK1, MED13L, RP11-1264N5.1, RP11-281P11.1, NCKAP5, INPP4B, PTPRT, EVPL, PCDH1, NUMA1, CPB1, TULP4, RERE, GYG2P1, ZNF587B, ZC3H4, MTND5P30, AGAP1, SPDYE16, SCGB2A2, CREBBP, RAB6C, RP11-452D2.2,
BARX2, ZFHX2, PEX26, SYMPK, AC004813.1, ATP9B, HNRNPA1P57, EP300, RUNX1, SPDYE3, RP11-486B10.4, RSKR, CHCHD3P1, HTN1, GSE1, TRPM4, VPS37C, FABP5P14, NHLH2, PPIP5K1, GRB7, KMT2C, SFT2D2, PCDHB9, C1QBPP2,
FGF7P1, CACNA1D, HNRNPA3P11, KPNA5, BMPR1B, SLC35E2B, BCAS3, CACNA2D2, MECP2, TPSG1, KATNIP, ARID2, SLC9A4, TMEM268, PCDHGB1, KIF16B, CEP126, KAT6B, PRRC2A, SLC25A24P2, MBD6, EEF1GP6, WNT7B, ZNF83, ALDH3B2,
RP11-543P15.1, RP11-383B24.3, KDM4B, SLC39A6, USP54, ZNF793, SULT1B1, KCNC4, FRMPD3, RTL10, ZNF766, CYP4F23P, TBC1D30, TTC39A, SPTBN5, GIT1, IGF1R, ZNF528, H4C12, CHD6, PREX1, SYT1, GUCY1B2, SHANK2, SLC2A11,
TGIF1P1, RP11-402K9.1, ZNF8, EHF, RIMS1, TPO, RP11-436M15.1, DPRXP4, SARM1, MUC16, ZNF701, FRK, CCSER1, POTEKP, RP11-188P8.3, PCDHGA5, RP11-62L10.1, CDKL5, GUSBP3, NECTIN1, ARHGAP40, NPLOC4, RP11-184J23.2, SBK1, CREB3L4
